Disease: frontometaphyseal dysplasia 1
Species: Caenorhabditis elegans
Database: Alliance of Genome Resources disease annotations
Description: A frontometaphyseal dysplasia characterized by generalized skeletal dysplasia, deafness, and urogenital defects that has material basis in homozygous or hemizygous mutation in FLNA on chromosome Xq28.
Identifier: DOID:0111786
Synonyms: FMD1
Parent terms: is a X-linked recessive disease; is a frontometaphyseal dysplasia
Evidence codes: IEA electronic annotation

Associated genes (1):
- fln-1 (Calponin-homology (CH) domain-containing protein;FiLamiN (actin binding protein) homolog): implicated via orthology, IEA based on FLNA (Hsa)
